Organism: Homo sapiens
Source: Probes & Drugs

Targets (17):
- BMX (BMX non-receptor tyrosine kinase): biochemical pActivity 7.44
- BTK (Bruton tyrosine kinase): biochemical pActivity 7.48; cellular pActivity 7.78
- CYP2C19 (cytochrome P450 family 2 subfamily C member 19): biochemical pActivity 5.47
- CYP2C8 (cytochrome P450 family 2 subfamily C member 8): biochemical pActivity 5.85
- CYP2C9 (cytochrome P450 family 2 subfamily C member 9): biochemical pActivity 6.4
- CYP3A4 (cytochrome P450 family 3 subfamily A member 4): biochemical pActivity 5.01
- FLT3 (fms related receptor tyrosine kinase 3): biochemical pActivity 6.32
- IGF1R (insulin like growth factor 1 receptor): biochemical pActivity 4.75
- INSR (insulin receptor): biochemical pActivity 5.04
- ITK (IL2 inducible T cell kinase): biochemical pActivity 7.28
- JAK2 (Janus kinase 2): biochemical pActivity 5.51
- JAK3 (Janus kinase 3): biochemical pActivity 4.47
- MAPKAPK2 (MAPK activated protein kinase 2): biochemical pActivity 4.88
- MAPKAPK3 (MAPK activated protein kinase 3): biochemical pActivity 6.67
- SRC (SRC proto-oncogene, non-receptor tyrosine kinase): biochemical pActivity 5.61
- TEC (tec protein tyrosine kinase): biochemical pActivity 7.85
- TXK (TXK tyrosine kinase): biochemical pActivity 7.26

Compound: PD243823
